# Macrophage, Rectum, Rectal Cancer

Organism: Homo sapiens
Source: CellMarker 2.0
Tissue: Rectum
Condition: Rectal Cancer

Marker genes (2):
- CD14 (CD14 molecule): experiment (PMID 32291396)
- PLAUR (plasminogen activator, urokinase receptor): reported as UPAR; experiment (PMID 32291396)

Cell Ontology: CL:0000235
Papers: Prognostic value of macrophage polarization markers in epithelial neoplasms and melanoma. A systematic review and meta-analysis. Modern pathology : an official journal of the United States and Canadian Academy 2020 (PMID 32291396)
